# ARPC3

Organism: Homo sapiens
Source: miEAA, NPInter mature

microRNAs (45):
hsa-miR-1182 hsa-miR-124-3p hsa-miR-1297 hsa-miR-1305 hsa-miR-130b-3p hsa-miR-154-3p hsa-miR-155-3p hsa-miR-186-3p hsa-miR-1915-3p hsa-miR-212-5p hsa-miR-25-3p hsa-miR-26a-2-3p hsa-miR-26b-3p hsa-miR-2861 hsa-miR-30d-3p hsa-miR-3155a hsa-miR-3163 hsa-miR-3182 hsa-miR-362-5p hsa-miR-493-3p hsa-miR-498-5p hsa-miR-500b-5p hsa-miR-506-3p hsa-miR-509-3p hsa-miR-516b-3p
hsa-miR-548a-3p hsa-miR-548a-5p hsa-miR-548b-3p hsa-miR-548c-3p hsa-miR-548d-3p hsa-miR-548e-3p hsa-miR-548f-3p hsa-miR-548h-5p hsa-miR-548i hsa-miR-548j-5p hsa-miR-548u hsa-miR-548w hsa-miR-559 hsa-miR-568 hsa-miR-641 hsa-miR-7-2-3p hsa-miR-760 hsa-miR-875-3p hsa-miR-877-3p hsa-miR-942-5p
